Gene list: placenta development
Species: Homo sapiens
Database: Harmonizome dataset GO Biological Process Annotations 2023
Description: The process whose specific outcome is the progression of the placenta over time, from its formation to the mature structure. The placenta is an organ of metabolic interchange between fetus and mother, partly of embryonic origin and partly of maternal origin. (Gene Ontology, GO_0001890)
Link: http://amigo.geneontology.org/amigo/term/GO_0001890
Set type: biological process
Association: gene-biological process associations from curated gene annotations
Measurement: association by literature curation

Genes (23):
- ADAM19 (ADAM metallopeptidase domain 19)
- ANG (angiogenin)
- APELA (apelin receptor early endogenous ligand)
- ASCL2 (achaete-scute family bHLH transcription factor 2)
- CITED1 (Cbp/p300 interacting transactivator with ED-rich tail 1)
- CUL7 (cullin 7)
- E2F7 (E2F transcription factor 7)
- E2F8 (E2F transcription factor 8)
- ESRRB (estrogen related receptor beta)
- IGF2 (insulin like growth factor 2)
- ITGB8 (integrin subunit beta 8)
- LEP (leptin)
- NODAL (nodal growth differentiation factor)
- PDGFB (platelet derived growth factor subunit B)
- PHLDA2 (pleckstrin homology like domain family A member 2)
- PKD1 (polycystin 1, transient receptor potential channel interacting)
- PKD2 (polycystin 2, transient receptor potential cation channel)
- PLAC1 (placenta associated 1)
- PPARG (peroxisome proliferator activated receptor gamma)
- PTK2 (protein tyrosine kinase 2)
- SOD1 (superoxide dismutase 1)
- TEX19 (testis expressed 19)
- TFEB (transcription factor EB)
